Organism: Homo sapiens
Source: miEAA, NPInter mature

microRNAs (2):
- hsa-miR-423-5p
- hsa-miR-668-3p

microRNA set: AC004854.4
